Organism: Canis lupus familiaris
Source: Gene Ontology annotations
Aspect: molecular function
Evidence codes: IEA electronic annotation

Genes annotated directly (1):
- ABCB6 (ATP binding cassette subfamily B member 6): enables, IEA

Further genes annotated to more specific terms (127):
NOX3, A0A8I3S2G2, SLC48A1, KCNH7, FLVCR1, CAT, RSAD1, SDHD, CYB5R4, GUCY1A1, CYP20A1, CYP27B1, CYP2U1, CYP26B1, MMAB, CYP4A37, CYP19A1, CYB5B, IDO2, CYP8B1, LOC119865014, PXDN, TBXAS1, CYP2F1, CYP4V2,
CYP39A1, NOX4, DUOX1, NOS3, EPX, PXDNL, NOS2, CYP46A1, GUCY1A2, MPO, PTGIS, CYP1B1, HBQ1, NR1D1, CYP4F22, CYP2W1, CBS, TPO, DGCR8, CYP2D15, LOC119875773, TDO2, CYCS, CYP2A13, LOC100688697,
CYP7A1, LOC119876349, CYP1A1, NOS1, STC2, A0A8I3PP56, IDO1, CYP2C41, LOC485255, CYB561D2, CYP11B1, CYP2C18, CYB5D2, HEBP2, CYP2E1, CYP4X1, SUOX, CBLIF, CYP51A1, LOC100855634, CYGB, CYP26C1, HMOX2, PGRMC1, CYP1A2,
CYP2B6, CYP2J2, CYP2D6, LPO, LOC610105, A0A8I3P9J1, CYP4B1, LOC119878488, CYP26A1, JAK2, GUCY1B1, CYP2S1, DUOX2, HBB, CYP7B1, CYP11A1, CYP27C1, PTGS2, LOC119863926, LOC484492, CYP21A2, CYP24A1, HBM, HBA, FLVCR2,
TCN2, CYP4A11, NGB, MTR, CYP3A12, GPAA1, A0A8I3PI79, CYP2A7, HCCS, A0A8I3PRB6, CYBA, LOC609402, CYB5A, A0A8I3PX37, PTGS1, LOC119868939, MMUT, CYP17A1, THAP4, CYP27A1, HMOX1, LOC476453, FA2H, A0A8I3PEL8, MB,
A0A8I3RXM0, MT-CO1

GO term: tetrapyrrole binding
Binding to a tetrapyrrole, a compound containing four pyrrole nuclei variously substituted and linked to each other through carbons at the alpha position.
Identifier: GO:0046906
Parent terms: is a binding
Child terms with annotated genes: heme binding (122); cobalamin binding (6)
